GOBP_SENSORY_PERCEPTION_OF_TASTE
Homo sapiens, MSigDB 2026.2.Hs, GO biological process

sensory perception of taste

Exact source: GO:0050909

Members (62):
- ASIC1 (acid sensing ion channel subunit 1)
- ASIC2 (acid sensing ion channel subunit 2)
- ASIC3 (acid sensing ion channel subunit 3)
- AZGP1 (alpha-2-glycoprotein 1, zinc-binding)
- CA6 (carbonic anhydrase 6)
- CALHM1 (calcium homeostasis modulator 1)
- CALHM3 (calcium homeostasis modulator 3)
- CD36 (CD36 molecule (CD36 blood group))
- CST1 (cystatin SN)
- CST2 (cystatin SA)
- CST4 (cystatin S)
- FFAR4 (free fatty acid receptor 4)
- GNAT1 (G protein subunit alpha transducin 1)
- GNAT2 (G protein subunit alpha transducin 2)
- GNAT3 (G protein subunit alpha transducin 3)
- GNG13 (G protein subunit gamma 13)
- ITPR3 (inositol 1,4,5-trisphosphate receptor type 3)
- LPO (lactoperoxidase)
- PIGR (polymeric immunoglobulin receptor)
- PIP (prolactin induced protein)
- PKD1L3 (polycystin 1 like 3, transient receptor potential channel interacting)
- PKD2L1 (polycystin 2 like 1, transient receptor potential cation channel)
- PLCB2 (phospholipase C beta 2)
- RGS21 (regulator of G protein signaling 21)
- RTP1 (receptor transporter protein 1)
- RTP2 (receptor transporter protein 2)
- RTP3 (receptor transporter protein 3)
- RTP4 (receptor transporter protein 4)
- RTP5 (receptor transporter protein 5 (putative))
- SCNN1A (sodium channel epithelial 1 subunit alpha)
- SCNN1B (sodium channel epithelial 1 subunit beta)
- SCNN1D (sodium channel epithelial 1 subunit delta)
- SCNN1G (sodium channel epithelial 1 subunit gamma)
- TAS1R1 (taste 1 receptor member 1)
- TAS1R2 (taste 1 receptor member 2)
- TAS1R3 (taste 1 receptor member 3)
- TAS2R1 (taste 2 receptor member 1)
- TAS2R10 (taste 2 receptor member 10)
- TAS2R13 (taste 2 receptor member 13)
- TAS2R14 (taste 2 receptor member 14)
- TAS2R16 (taste 2 receptor member 16)
- TAS2R19 (taste 2 receptor member 19)
- TAS2R2 (taste 2 receptor member 2 (gene/pseudogene))
- TAS2R20 (taste 2 receptor member 20)
- TAS2R3 (taste 2 receptor member 3)
- TAS2R30 (taste 2 receptor member 30)
- TAS2R31 (taste 2 receptor member 31)
- TAS2R38 (taste 2 receptor member 38)
- TAS2R39 (taste 2 receptor member 39)
- TAS2R4 (taste 2 receptor member 4)
- TAS2R40 (taste 2 receptor member 40)
- TAS2R41 (taste 2 receptor member 41)
- TAS2R42 (taste 2 receptor member 42)
- TAS2R43 (taste 2 receptor member 43)
- TAS2R45 (taste 2 receptor member 45)
- TAS2R46 (taste 2 receptor member 46)
- TAS2R5 (taste 2 receptor member 5)
- TAS2R50 (taste 2 receptor member 50)
- TAS2R60 (taste 2 receptor member 60)
- TAS2R7 (taste 2 receptor member 7)
- TAS2R8 (taste 2 receptor member 8)
- TAS2R9 (taste 2 receptor member 9)
